Organism: Drosophila melanogaster
Source: FlyEnrichr library GO Biological Process GeneRIF Predicted zscore
Set type: genes predicted for the term from their co-expression with genes already linked to it

Genes (131):
Ace, RhoGAPp190, tutl, Sik2, rdgB, Pvf3, Actbeta, Ggamma1, AGO1, FMRFaR, Rbfox1, RabX4, Lar, inaE, Tob, jeb, unc-13, Tusp, Nlg3, Dop1R2, Cadps, mbl, mei-P26, cmpy, fred,
Nf1, cpx, Rbp, Rh7, Mob2, dlg1, Fife, Alk, Galphaq, CaMKII, ps, chn, eIF4EHP, sns, Khc-73, Sh, EndoA, hiw, mGluR, Appl, bun, Cds, wit, Cow, nwk,
Lrrk, Lrp4, Octalpha2R, Syn, Syt4, sgg, unc79, CadN, CASK, Dscam2, robo3, brp, Pde6, Oamb, Plc21C, TkR99D, norpA, Schip1, unc80, Ddc, Sema1a, Nrx-1, eys, futsch, Aplip1,
AstC-R1, sdt, unc-104, Snap25, sky, elav, Nlg2, 5-HT2B, Rab3, na, Pur-alpha, tau, bchs, pan, Pka-C1, side, Zyx, pHCl-1, Gfrl, Ten-a, Pdp1, shi, Atpalpha, 5-HT1A, csw,
alphaSnap, tow, Dab, lap, Nep3, Hs3st-B, toy, shakB, fwe, beat-Ia, 2mit, List, Syt1, DopEcR, stmA, slgA, rut, Hs3st-A, Galphao, Dap160, comt, miple1, nSyb, ths, Tace,
rg, cpo, qvr, Shal, Dop1R1, Ae2

Gene set: vesicle docking (GO:0048278)
